microRNA set: regulation of mitotic cell cycle
Species: Homo sapiens
Database: miEAA, miRPathDB GO Biological process mature

microRNAs (99):
- hsa-miR-26a-5p
- hsa-miR-184
- hsa-miR-22-3p
- hsa-miR-548ab
- hsa-miR-215-5p
- hsa-miR-99a-5p
- hsa-miR-331-3p
- hsa-miR-6789-5p
- hsa-miR-548at-5p
- hsa-miR-21-5p
- hsa-miR-605-5p
- hsa-miR-885-5p
- hsa-miR-524-5p
- hsa-miR-548y
- hsa-miR-378a-3p
- hsa-miR-223-3p
- hsa-miR-125b-5p
- hsa-miR-559
- hsa-miR-181d-5p
- hsa-miR-196b-5p
- hsa-miR-187-3p
- hsa-miR-548as-5p
- hsa-miR-219a-5p
- hsa-miR-6770-3p
- hsa-miR-182-5p
- hsa-miR-548h-5p
- hsa-miR-200c-3p
- hsa-miR-548ae-5p
- hsa-miR-200b-3p
- hsa-miR-548o-5p
- hsa-miR-106a-5p
- hsa-miR-152-3p
- hsa-miR-185-5p
- hsa-miR-548ak
- hsa-miR-212-3p
- hsa-miR-548am-5p
- hsa-miR-16-1-3p
- hsa-miR-100-5p
- hsa-miR-15a-5p
- hsa-miR-6838-5p
- hsa-miR-181a-5p
- hsa-miR-200a-3p
- hsa-miR-193b-3p
- hsa-miR-429
- hsa-miR-17-5p
- hsa-miR-149-5p
- hsa-miR-34c-5p
- hsa-miR-4278
- hsa-miR-708-5p
- hsa-miR-449a
- hsa-miR-548a-5p
- hsa-miR-155-5p
- hsa-miR-195-5p
- hsa-miR-548d-5p
- hsa-miR-92b-3p
- hsa-miR-548j-5p
- hsa-miR-548aq-5p
- hsa-miR-548c-5p
- hsa-miR-5003-5p
- hsa-miR-548b-5p
- hsa-miR-548au-5p
- hsa-miR-96-5p
- hsa-miR-148a-3p
- hsa-miR-548bb-5p
- hsa-miR-34a-5p
- hsa-miR-497-5p
- hsa-miR-574-3p
- hsa-miR-548ap-5p
- hsa-miR-30a-3p
- hsa-miR-191-5p
- hsa-miR-199a-5p
- hsa-miR-492
- hsa-miR-186-5p
- hsa-miR-15b-5p
- hsa-miR-18a-5p
- hsa-miR-92a-3p
- hsa-miR-25-3p
- hsa-miR-548ad-5p
- hsa-miR-30a-5p
- hsa-miR-548i
- hsa-miR-877-5p
- hsa-miR-130b-3p
- hsa-miR-20a-5p
- hsa-miR-200c-5p
- hsa-miR-548ar-5p
- hsa-miR-16-5p
- hsa-miR-451a
- hsa-miR-424-5p
- hsa-miR-615-3p
- hsa-miR-548w
- hsa-miR-29a-3p
- hsa-miR-181c-5p
- hsa-miR-124-3p
- hsa-miR-181b-5p
- hsa-miR-548ay-5p
- hsa-miR-324-3p
- hsa-miR-141-3p
- hsa-miR-133b
- hsa-miR-192-5p
